# regulation of reproductive process

Organism: Homo sapiens
Source: Harmonizome dataset GO Biological Process Annotations 2015
Set type: biological process

Any process that modulates the frequency, rate or extent of reproductive process. (Gene Ontology, GO_2000241)

Genes (90):
STK11, ACVR1B, CRISP1, NOX5, SERPINA10, BMP7, NRK, SIRT2, GNRH1, RETN, SPINK13, ASTL, WNT5A, INHBA, WT1, WEE2, SRY, TEKT3, RUNX1, ZP2, RNASE10, GLRA1, SEMA3A, ZP3, UMODL1,
RXRA, PRDX4, B4GALT1, EDNRB, PDE5A, RSPO1, PKDREJ, APC, FGFR2, P2RY1, PLCB1, ZP4, SFRP1, DRD4, OVGP1, AURKA, INTS13, RHBDD1, ARHGDIB, NODAL, SHH, TPST2, CITED2, CNR1, SERPINF1,
CACNA1H, NUPR1, XBP1, OXT, GPR149, ZFPM2, ASMT, EAF2, SULF1, C1QBP, PDE3A, SNAI1, BMP4, NPR2, TIMP1, NKX3-1, ESR1, SOX9, CSN2, CTNNB1, WDR77, WNT4, INHBB, SPINK1, OXTR,
PLAT, NPPC, PLB1, ACVR1C, IGF1, CIB1, NR5A1, CDKN1B, NOTCH1, ADA, DMRT1, HOXD13, SMURF2, VIP, GDF9

Link: http://amigo.geneontology.org/amigo/term/GO:2000241
